increased tumor growth/size
Mus musculus (genes given as human orthologs), Harmonizome dataset MPO Gene-Phenotype Associations

greater than expected development of tumorous growth when compared to controls (Mammalian Phenotype Ontology, MP_0003721)

Link: http://www.informatics.jax.org/searches/Phat.cgi?id=MP:0003721
Set type: phenotype
Association: gene-phenotype associations from phenotyping studies of knockout mice
Measurement: association by various assays depending on phenotype

Genes (37):
A4GNT, ADAMTS12, APC, B3GNT6, BUB1B, CD226, CDKN2A, CXCL16, CYGB, GPR68, GZMA, H19, ICAM1, IFNAR1, IFNB1, IL22RA2, ITGB3, KIT, KLF10, MAP3K8, MIR122, PAQR3, PDCD1LG2, PLCL1, PLK3,
POSTN, PPARGC1A, PRF1, RNF19B, RRAS2, S1PR2, SELL, SPARC, STARD13, TGM2, TICAM1, TNFSF10
